# pontocerebellar hypoplasia type 2C

Organism: Xenopus tropicalis
Source: Alliance of Genome Resources disease annotations
Evidence codes: IEA electronic annotation

A severe pontocerebellar hypoplasia that is characterized by progressive microcephaly, extrapyramidal dyskinesia, seizure and failure to thrive, has material basis in autosomal recessive inheritance of mutation in the TSEN34 gene.

Associated genes (1):
- tsen34 (tRNA splicing endonuclease subunit 34): implicated via orthology, IEA based on TSEN34 (Hsa)

Identifier: DOID:0060269
Synonyms: PCH2C; TSEN34-RELATED CONDITION
Parent terms: is a autosomal recessive disease; is a pontocerebellar hypoplasia type 2
